intracellular lipid transport
Bos taurus, Gene Ontology annotations

The directed movement of lipids within cells.

Identifier: GO:0032365
Parent terms: is a lipid transport; is a intracellular transport
Child terms with annotated genes: carnitine shuttle (1); long-chain fatty acid import into peroxisome (4); intracellular sterol transport (23); ER to Golgi ceramide transport (2)
Aspect: biological process
Evidence codes: IEA electronic annotation

Genes annotated directly (1):
- NPC1 (NPC intracellular cholesterol transporter 1): involved in, IEA

Further genes annotated to more specific terms (29):
ABCA1, ABCD1, ABCD2, ABCD3, ABCD4, ABCG1, ARL8B, ARV1, CERT1, CPT2, GRAMD1C, LDLR, NPC2, OSBP, OSBPL1A, OSBPL2, PIP4K2A, PLEKHA8, RELCH, RILP, SCP2, STAR, STARD4, TPCN2, VPS4A,
VPS51, VPS52, VPS53, VPS54
